# GO0061037 negative regulation of cartilage development

Organism: Homo sapiens
Source: miEAA, miRWalk GO mature

microRNAs (8):
hsa-miR-124-3p hsa-miR-148b-3p hsa-miR-16-2-3p hsa-miR-182-5p hsa-miR-30b-5p hsa-miR-320c hsa-miR-335-5p hsa-miR-744-5p
